beta-tubulin binding
Candida parapsilosis CDC317, Gene Ontology annotations

Binding to the microtubule constituent protein beta-tubulin.

Identifier: GO:0048487
Synonyms: beta tubulin binding
Parent terms: is a tubulin binding
Aspect: molecular function
Evidence codes: IEA electronic annotation

Genes annotated directly (1):
- CPAR2_103020 (uncharacterized protein): enables, IEA
